ischemic stroke
Mus musculus, Alliance of Genome Resources disease annotations

A stroke that is characterized by a blood clot in a blood vessel blocking blood flow to the brain.

Identifier: DOID:0051062
Parent terms: is a stroke
Evidence codes: IEA electronic annotation

Associated genes (6):
- Grin1 (glutamate receptor, ionotropic, NMDA1 (zeta 1)): implicated via orthology, IEA based on Grin1 (Rno)
- Tslp (thymic stromal lymphopoietin): marker via orthology, IEA based on Tslp (Rno)
- Ppp2ca (protein phosphatase 2 (formerly 2A), catalytic subunit, alpha isoform): marker via orthology, IEA based on Ppp2ca (Rno)
- Crlf2 (cytokine receptor-like factor 2): marker via orthology, IEA based on Crlf2 (Rno)
- Grin3a (glutamate receptor ionotropic, NMDA3A): marker via orthology, IEA based on Grin3a (Rno)
- Il7r (interleukin 7 receptor): marker via orthology, IEA based on Il7r (Rno)
